Compounds and their targets, DrugCentral
Organism: Apis mellifera

mianserin: G-protein coupled receptor (tyr1; pIC50 4.14; gpcr)
